Job involves heavy manual/physical work 816
Homo sapiens, Enrichr library UK Biobank GWAS v1

Set type: genes mapped to variants associated with a trait
Resource: https://www.ukbiobank.ac.uk/tag/gwas/

Genes (25):
- ATXN1L (ataxin 1 like)
- BACE2 (beta-secretase 2)
- CAMKMT (calmodulin-lysine N-methyltransferase)
- CAMKV (CaM kinase like vesicle associated)
- CXXC4 (CXXC finger protein 4)
- CYB561D1 (cytochrome b561 family member D1)
- ELAVL2 (ELAV like RNA binding protein 2)
- EXOC4 (exocyst complex component 4)
- GPX1 (glutathione peroxidase 1)
- KALRN (kalirin RhoGEF kinase)
- LONRF2 (LON peptidase N-terminal domain and ring finger 2)
- MACROD2 (mono-ADP ribosylhydrolase 2)
- MEF2C (myocyte enhancer factor 2C)
- MMS22L (MMS22 like, DNA repair protein)
- PCDH17 (protocadherin 17)
- PFKFB4 (6-phosphofructo-2-kinase/fructose-2,6-biphosphatase 4)
- PLAC1 (placenta associated 1)
- POU3F2 (POU class 3 homeobox 2)
- SGCZ (sarcoglycan zeta)
- TENM4 (teneurin transmembrane protein 4)
- TET2 (tet methylcytosine dioxygenase 2)
- TRPS1 (transcriptional repressor GATA binding 1)
- USP4 (ubiquitin specific peptidase 4)
- ZNF367 (zinc finger protein 367)
- ZNF521 (zinc finger protein 521)
